autosomal recessive cutis laxa type IIIB
Xenopus laevis, Alliance of Genome Resources disease annotations

An autosomal recessive cutis laxa type III that has material basis in homozygous or compound heterozygous mutation in the PYCR1 gene on chromosome 17q25.

Identifier: DOID:0070138
Synonyms: ARCL3B; De Barsy syndrome B
Parent terms: is a autosomal recessive cutis laxa type III
Evidence codes: IEA electronic annotation

Associated genes (1):
- pycr1.L (pyrroline-5-carboxylate reductase family, member 1 L homeolog): implicated via orthology, IEA based on PYCR1 (Hsa)
